PFOCR Pathways 2023
Organism: Homo sapiens
Source: Enrichr
Each entry lists genes read from a pathway figure of a published paper.

PMC1682009 F1: RHEB, TSC2, TSC1, PDK1, MTOR
PMC1682017 F4: EGF, CAT, PXN, EPS15, HRG
PMC2679989 F1: JUN, CARD9, NOD2, TAB3, TAB2, C2
PMC2806747 F1: MMP13, MYD88, LBP, CD14, CD44
PMC1698952 F4: TEC, SRC, PRLR, IRS1, PRL, GRB2, JAK2
PMC1716201 F1: HRK, BIK, BAD, BCL2, BAX, BMF, BID, MCL1
PMC1716221 F1: INSR, IRS2, PDPK1, IGF1, FOXO1, GCK
PMC17314 F1: SRP19, CD2, CAT, SRP54, SRI, SRP54A, SRP54B
PMC1756898 F1: POMC, GHR, BDNF, NPY, MC4R, LEPR, AGRP
PMC1761701 F10: LACRT, STIM1, SDC1, MTOR, LPA
PMC1766780 F2: IL4, IL7, IL21, IL9, IL15, JAK1, IL2
PMC1769518 F1: C4B, MASP1, C4A, C2, C3
PMC3227097 F6: SKI, IKBKB, SRC, BAD, MYC, CDK2, WASL, SKP2
PMC1773546 F3: MYD88, TRAF6, TRAF2, TLR5, ARF6
PMC6280705 F1: EIF5B, ELF2, EIF5, ELF3, EIF4E, EIF2A
PMC2971463 F3: GSK3B, DCC, CXCR4, HGF, PI3, MET, GRB2
PMC1779900 F6: ARC, CDK5, FOS, BRAF, GRB2, SHE
PMC1781473 F3: TRAF6, TAB3, TAB2, NEDD8, TAB1
PMC1782125 F2: RELA, LTBR, TRADD, LTA, FADD, TNF, TRAF2
PMC3895871 F1: TRAF5, TRAF1, TRAF3, TRAF2, RELB
PMC7677142 F1: SREBF2, INSIG2, INSIG1, SCAP, BAAT
PMC317355 F6: SMAD3, SMAD2, SMAD4, SMAD7, TGFBR1, SMAD6
PMC1783401 F6: BMP4, SMAD1, RUNX1, ERG, GATA2, FLI1, SMAD6
PMC1785270 F6: PANK3, PANK1, PANK2, CPT2, PPAN
PMC1797633 F1: STAT1, IFNGR1, STAT2, IRF3, TLR3
PMC1817784 F2: EEF2K, RHEB, TSC2, TSC1, EEF2, MTOR
PMC4192461 F11: NFS1, MNT, NUBP1, ISCU, CIAPIN1, FXN, CIAO3
PMC6529853 F5: PTGFR, GNA14, EDNRA, EDNRB, TACR2
PMC1828869 F2: RHEB, PTEN, TSC2, TSC1, PDK1, ATG14, ATG13
PMC1832150 F1: COQ5, COQ3, COQ2, COQ7, COQ6
PMC183833 F2: TBP, FRAT1, APC, WIF1, LRP6, LRP5
PMC7810547 F2: MYD88, SOCS1, TRAF6, IRAK1, TLR4
PMC1839891 F10: GSK3B, APC, SMO, CDK1, GLI2
PMC1850774 F5: BAD, ILK, PTEN, FYN, GRB2
PMC4343025 F1: AGO4, AGO2, AGO3, DROSHA, AGO1, RAN
PMC1851974 F2: TF, GSK3B, CDK6, FBXW8, TRF, CDK4, DYRK1B
PMC185249 F4: SKI, EGF, SMAD4, TNF, SMAD7, NODAL
PMC1852551 F4: ANXA1, ALDH1A1, CRABP2, ALDH1A2, NR4A1
PMC1852708 F6: PAK2, NTRK1, RAC1, MYLK, CDC42
PMC1852756 F2: XPO1, PRMT5, TGS1, PHAX, RAN
